# inositol bisphosphate phosphatase activity (GO:0016312)

Organism: Homo sapiens
Source: miEAA, GO Annotations indirect mature

microRNAs (1):
hsa-miR-26b-5p
